Organism: Mus musculus
Source: miEAA, miRWalk GO mature

microRNAs (11):
- mmu-let-7b-5p
- mmu-miR-124-3p
- mmu-miR-15a-5p
- mmu-miR-19b-3p
- mmu-miR-223-3p
- mmu-miR-26a-5p
- mmu-miR-301b-3p
- mmu-miR-324-3p
- mmu-miR-34b-5p
- mmu-miR-758-3p
- mmu-miR-9-5p

microRNA set: GO0042301 phosphate ion binding
